# cellular response to increased oxygen levels

Organism: Gallus gallus
Source: Gene Ontology annotations
Aspect: biological process
Evidence codes: IEA electronic annotation; ISS sequence or structural similarity

Any process that results in a change in state or activity of a cell (in terms of movement, secretion, enzyme production, gene expression, etc.) as a result of a stimulus reflecting an increase in the level of oxygen.

Genes annotated directly (1):
- ATP6V1A (ATPase H+ transporting V1 subunit A): involved in, IEA; ISS

Genes annotated directly: involved in, IEA (4):
ATP6V0A2 ATP6V0D1 ATP6V1G1 TMEM199

Further genes annotated to more specific terms (4):
CAV1, FOXO1, ATG7, FAS

Identifier: GO:0036295
Synonyms: cellular response to raised oxygen levels
Parent terms: is a response to increased oxygen levels; is a cellular response to oxygen levels
Child terms with annotated genes: cellular response to hyperoxia (4)
